inflammatory and toxic neuropathy
Homo sapiens, Harmonizome dataset DISEASES Text-mining Gene-Disease Association Evidence Scores

Set type: disease
Association: gene-disease associations from automated text-mining of biomedical literature
Measurement: association by text-mining

Genes (40):
MIA3, SPTLC1, CST7, INS, POLB, ALDH2, STYK1, ADH4, TKT, BDKRB1, OR10K1, UROS, ALAD, PNMT, SLC6A2, TNF, CFD, ADH1B, SCN4A, ALLC, HMBS, WDFY2, GRM5, CS, SELE,
DBH, MAOA, CXCL1, HK1, GCK, CABIN1, LCK, PRF1, AMPH, FASLG, DNAH8, ICAM1, TH, APOA1, IGFBP3
